ZNF844 (Homo sapiens): relations recorded in curated interaction databases

ZNF844 interacts with CABP5 (IntAct/BioGRID) [PMID 32296183]; GOLGA6L9 (IntAct/BioGRID) [PMID 32296183]; HOOK2 (IntAct/BioGRID) [PMID 32296183]; HSF2BP (IntAct/BioGRID) [PMID 32296183]; KRT40 (IntAct/BioGRID) [PMID 25416956, 32296183]; KRTAP10-7 (IntAct/BioGRID) [PMID 32296183]; KRTAP10-9 (IntAct/BioGRID) [PMID 25416956]; MDFI (IntAct/BioGRID) [PMID 25416956, 32296183]; MESD (IntAct/BioGRID) [PMID 32296183]; MTUS2 (IntAct/BioGRID) [PMID 25416956]; NDEL1 (IntAct/BioGRID) [PMID 25416956, 32296183]; TRAF1 (IntAct/BioGRID) [PMID 32296183].